GO term: negative regulation of immunoglobulin production
Species: Homo sapiens
Database: Gene Ontology annotations
Description: Any process that stops, prevents, or reduces the frequency, rate, or extent of immunoglobulin production.
Identifier: GO:0002638
Synonyms: down regulation of immunoglobulin production; down-regulation of immunoglobulin production; downregulation of immunoglobulin production
Parent terms: is a regulation of immunoglobulin production; is a negative regulation of production of molecular mediator of immune response
Regulates: negatively regulates immunoglobulin production
Child terms with annotated genes: negative regulation of isotype switching (1)
Aspect: biological process
Evidence codes: IDA direct assay; IEA electronic annotation; ISS sequence or structural similarity; TAS traceable author statement

Genes annotated directly (6):
- CD22 (CD22 molecule): involved in, ISS (has target end location blood serum; has input UniProtKB:P01871); IEA
- IL33 (interleukin 33): involved in, IEA
- FCRL3 (Fc receptor like 3): involved in, IDA PMID:23857366
- FCGR2B (Fc gamma receptor IIb): involved in, TAS PMID:26683154
- CR1 (complement C3b/C4b receptor 1 (Knops blood group)): acts upstream of, IDA (occurs in B cell) PMID:22962438
- TMBIM6 (transmembrane BAX inhibitor motif containing 6): involved in, IEA

Further genes annotated to more specific terms (1):
PARP3
